# HEC265

Organism: Homo sapiens
Source: Harmonizome dataset CCLE Cell Line Gene Mutation Profiles
Set type: cell line
Association: gene-cell line associations by mutation of gene in cell line
Measurement: gene mutation by hybrid capture sequencing

cell line derived from endometrium (Cancer Cell Line Encyclopedia)

Genes (343):
LRP1, DICER1, PLAT, ERG, HSP90B1, REM1, EIF2AK4, SLCO4A1, BMP2K, CNTN5, RARG, AKAP12, INHBA, BCL10, PTK6, TESK2, RNF130, MARK4, CUBN, TFG, TAOK2, CACNB2, WNK3, NCAM1, FMN2,
FLNA, TNIK, EPHB2, ABI1, STK25, TAF1, CTTN, PTK7, RPS6KA4, NR2F1, NOVA1, FNBP1, AKAP4, KAT7, JAG2, DAB1, IL21R, UNC79, PLAG1, BUB1B, CHD8, COQ8A, DUSP6, PPM1E, VRK3,
MAP3K20, PRKD2, ZMYM2, CDKL5, DYRK4, AKAP9, PIK3R1, PCSK7, MSH3, EPHA8, PHF3, SCYL1, MAST2, CDH1, IDH2, ABL2, RPS6KA5, TIE1, TCF12, FOXO4, MAP3K1, CCR6, PXN, ADGRG4, ADAMTS18,
CYSLTR2, SMG1, PDGFRA, SERPINB1, WNK2, MAML3, CSNK1G3, LRRC2, GCNT2, RPL22, TGFBR2, APC, PAPPA, DYRK1B, ADARB2, JAK1, MAP3K4, EIF5A, EPHA6, FLT4, TLK1, PLK2, PHOX2B, LRP6, PSIP1,
KALRN, SPTAN1, LRRK2, STK32A, FGF4, NPR1, BAX, ESR2, SMO, STARD3, EP300, ZFYVE9, PREX2, PDK4, HSP90AB1, GPC3, BAD, KAT6B, RUNX1, ABCC3, CDK10, ERBB2, TCF21, MAPKAPK2, TSSK6,
MMP8, RICTOR, ABCA3, CDKN1A, BRIP1, HNF1A, TRPS1, PGR, MSH6, PEAK1, CDC42BPB, FN1, GUCY2C, STK31, EDN1, NFATC1, FLI1, SEMA3B, CDKN2B, NSD2, KDM5A, ATRX, EPHA4, TENM1, HDAC4,
MECOM, MYLK, IRS1, LMNA, PAX3, CCDC170, MAPK3, RB1, HORMAD1, ADCK1, PKHD1, HEPH, CXCR4, CTNNB1, PRAG1, CCDC50, KDM6A, ADAMTSL3, ELK1, MLH1, MYO3A, MAST1, TPM3, PRKDC, CDK20,
SERPINB4, ALDH7A1, OMD, TP53BP1, ETV1, PIK3C2G, GRIA3, PHKG2, EPHA2, PLCG2, CHD5, IL1R1, VDR, PDGFRB, CRYBG1, NRK, AURKC, CREBBP, CDK13, CDK12, HDAC6, DGKB, KMT2C, CASP4, FBXW7,
CSPG4, NR1H2, DYRK1A, CIT, MYH11, EXT1, KSR2, HECW1, ABL1, MBIP, NIPBL, CNTRL, EPHA5, LMO2, ITPR1, MLLT6, TRIM42, KLK7, WLS, NOTCH4, MAP3K14, BCL3, TTN, GHR, ACACB,
SMURF2, NUP214, FBN1, MTOR, CARD11, PPP3CA, NCAPD3, POMK, XPA, LRP2, TNFRSF4, RECQL4, ADAM28, WNK1, PPP3R1, TEC, PIK3CD, ROCK1, PCM1, BRSK2, AAK1, NTRK3, NFKB2, TGFB3, RIMS2,
LATS2, SMAD7, HNRNPA2B1, MAF, PRAME, CHD1, MINK1, CREB3L2, RBL1, ITPR2, BTRC, PRKACA, RPTOR, MAPK10, WNT1, STRADA, NEK3, TTBK2, TIAM1, SLC14A1, CLTC, PTCH1, ARID1A, HNRNPH1, CXCL9,
TRIM37, CYP1A2, FGFR3, MLLT10, USP6, ELAVL1, PIK3C2A, GPR141, NFKB1, CDC42BPA, CFI, ARNT, SPEG, PIKFYVE, RRM2, NEDD9, HMMR, MN1, TRIP11, PASK, COL3A1, CYB5R4, PTCH2, PIP4K2A, NDE1,
EPHB6, GAB1, EML4, VPS13B, ACVR2A, CLTCL1, CTLA4, GAK, BRD3, ULK2, ITGA5, MAP4K4, MAPK12, TLN1, EIF4G1, SHC1, CHRNA5, PRKCA, P4HB, YES1, RBPJ, ILK, SSX1, ROBO2, SUFU,
CDC42BPG, BRCA1, PCDH15, MCL1, DDIT3, PRRX1, NSD3, INSR, CACNA1F, PTEN, MOK, RANBP9, BTK, EIF2B5, ACACA, NPRL2, VEGFC, MAP3K21
